Transcription factor: ZNF254 (zinc finger protein 254)
Species: Homo sapiens
Database: ChEA3 tissue library, urinary
Content: genes co-expressed with the factor in samples of this tissue

Co-expressed genes (300):
ZNF708, ZNF43, ZNF253, ZNF107, ZNF91, RP11-255H23.2, ZNF680, ZMYM2, ATF7IP, ZNF33A, ZNF626, ZNF100, ZNF808, ZNF776, ZNF292, ZNF417, ZNF260, ZNF81, ARID2, PGGT1B, TRIM13, ZNF484, ZNF28, ZNF790, ZNF682,
ZNF160, SCAF11, ZNF586, ZNF493, MGA, LCOR, ZNF681, ZNF616, ZNF561, MCPH1, ZNF564, ICE2, ZNF611, FBXL4, ZFYVE16, CCSER1, BNIP3P8, ZFP14, AQR, BNIP3P25, BPTF, SMG1, ZNF799, ZNF93, ZNF836,
MLH3, KATNBL1, ALG10B, ZNF737, ZNF12, ZNF75D, SPG11, RP11-420A21.1, USP6NL, OMG, TAOK1, BNIP3P39, ZNF257, MON2, ZNF33BP1, ZNF649, CCNT2, ZNF525, TET2, ZNF846, ZNF615, ZNF736, TBL1XR1, RP11-705C15.2, ZNF587B,
ZFP62, BRAF, NHLRC2, PIK3C3, GPATCH2L, VPS13C, SERINC5, RPL9P30, N4BP2, CHD9, PGAP1, NF1, IPO5P1, ZNF780B, ZNF443, ZNF252P, ZNF280D, ZBTB37, ZNF197, BNIP3P40, ZNF772, BNIP3P24, ZDHHC21, FRY, LONP2,
CMTR2, ZNF816, ZNF264, ZNF562, AKAP11, MBTD1, TULP4, CTDSPL2, BNIP3P10, SMG1P1, TIGD1, USP34, ZNF551, RP11-420K14.6, NUFIP2, ZNF33B, MINDY2, DDI2, RP11-22B10.3, ZNF451, POC1B, UBE2W, RP5-1049G16.4, RP11-1023L17.1, FSBP,
ZNF141, HECTD2, OXR1, VPS8, ZNF321P, PUS7L, ZNF320, ZFC3H1, VPS13B, MAP4K5, ZNF441, DICER1, ZNF623, ZNF605, MKLN1, ZNF84, BAZ2B, ZNF138, SPICE1, USP3, ZNF195, PFN1P2, ZNF813, AP000769.1, PTPN13,
RBAK, CTD-2331H12.8, ZNF577, TOGARAM1, RP11-351O1.4, KMT2C, MCM9, SOS1, RC3H1, NFAT5, GDAP2, SMG1P3, UBN2, DGKH, MARCHF7, ZNF528, PANK3, GTF2I, RP11-829H16.5, BRI3BPP1, RP11-5N19.3, RP11-453N18.1, LINS1, FNTA, ZNF573,
ZNF486, KB-1562D12.3, ZNF440, AGO4, DDX18P5, FZD3, RP11-162G10.1, RP11-393I2.2, LPP, ZNF614, ZNF559-ZNF177, ZNF207, IKZF2, ATF7IP2, CYP19A1, NPEPPS, RUFY2, RP11-332O19.2, TAS2R30, RELCH, ZNF154, INTS6, RP5-1021I20.4, ZNF211, DTWD1,
KLHL28, POU5F2, ZKSCAN1, ZNF140, ANGEL2, ZDHHC20, ZNF41, ATOSA, ZNF721, ZNF460, RP11-74D7.1, ZNF248, ZNF555, CMYA5, CRIPTOP5, ZNF507, CEP192, DLEU1, REL, RP11-255H23.5, ZNF430, NDUFS5P1, KRABD5, ZNF606, INSYN2A,
HNRNPRP1, BRWD3, ZBTB1, PSMD10P1, ZNF442, GCNT4, TENT2, CTD-2331H12.5, INO80D, ZBTB44, AVL9, PPP1R11P2, ZNF37A, ZNF571, ZNF780A, ZSCAN23, MTERF1, TOP2B, ALG13, RP11-274B21.1, NOTCH2NLA, LIMD1, BIRC6, LNPEP, TNKS,
NCOA2, HELZ, STXBP5, GS1-165B14.2, ZNF543, ZBED5, ZNF518A, ARFGEF3, ZNF700, LLNLF-18A12.1, ZNF124, TRIP11, SENP6, ZNF429, CTC-527H23.1, ALMS1, UGGT2, SNX13, ZNF436, BLTP1, SMAD4, BNIP3P26, RABGAP1L, KLHL24, DENND4C,
FAM135A, ZNF235, STON2, ZNF613, RP11-8L18.3, CLASP2, RP11-351O1.3, ERCC6L2, CYP4Z2P, NAALADL2, DNAJB14, ZNF559, SUPT20H, ZNF268, AC002543.2, ZNF510, DDX18P1, ZYG11B, PIKFYVE, KNOP1P2, KRR1P1, TPM3P9, RP11-75A9.3, ATP6V0E1P1, PTAR1
